GO term: SUMO binding
Species: Drosophila melanogaster
Database: Gene Ontology annotations
Description: Binding to the small ubiquitin-like protein SUMO.
Identifier: GO:0032183
Parent terms: is a ubiquitin-like protein binding
Aspect: molecular function
Evidence codes: IEA electronic annotation; IPI physical interaction

Genes annotated directly (2):
- dgrn (degringolade): enables, IPI with Sumo PMID:21343912
- Tdg (Thymine DNA glycosylase): enables, IEA
